Organism: Mus musculus
Source: miEAA, miRWalk GO mature

microRNAs (1):
mmu-miR-204-5p

microRNA set: GO0000779 condensed chromosome centromeric region
